Pathway: BIOCARTA_PS1_PATHWAY
Species: Homo sapiens
Database: MSigDB C2, Enrichment Map gene sets

Genes (12):
HNF1A, DVL1, AXIN1, PSEN1, APC, BTRC, GSK3B, WNT1, ADAM17, RBPJ, FZD1, NOTCH1
